Organism: Mus musculus
Source: MSigDB 2026.2.Mm, GO biological process

Members (37):
- Ankle1 (ankyrin repeat and LEM domain containing 1)
- Ap2a2 (adaptor-related protein complex 2, alpha 2 subunit)
- Cdk6 (cyclin dependent kinase 6)
- Dhx36 (DEAH-box helicase 36)
- Dpf2 (double PHD fingers 2)
- Eif2ak2 (eukaryotic translation initiation factor 2-alpha kinase 2)
- Flcn (folliculin)
- Flt1 (FMS-like tyrosine kinase 1)
- Fnip1 (folliculin interacting protein 1)
- Foxc1 (forkhead box C1)
- Hes1 (hes family bHLH transcription factor 1)
- Hes5 (hes family bHLH transcription factor 5)
- Hspa9 (heat shock protein family A (Hsp70) member 9)
- Kat5 (K(lysine) acetyltransferase 5)
- Kdr (kinase insert domain protein receptor)
- Mettl14 (methyltransferase 14, N6-adenosine-methyltransferase subunit)
- Mettl3 (methyltransferase 3, N6-adenosine-methyltransferase complex catalytic subunit)
- Mixl1 (Mix paired-like homeobox)
- Myb (Myb proto-oncogene, transcription factor)
- N4bp2l2 (NEDD4 binding protein 2-like 2)
- Nfe2l2 (nuclear factor, erythroid derived 2, like 2)
- Notch1 (notch 1)
- Nudt21 (nudix hydrolase 21)
- Pcid2 (PCI domain containing 2)
- Pdcd2 (programmed cell death 2)
- Prkdc (protein kinase, DNA activated, catalytic polypeptide)
- Pus7 (pseudouridylate synthase 7)
- Setd1a (SET domain containing 1A)
- Sos1 (SOS Ras/Rac guanine nucleotide exchange factor 1)
- Sos2 (SOS Ras/Rho guanine nucleotide exchange factor 2)
- Spi1 (Spi-1 proto-oncogene)
- Tcf15 (transcription factor 15)
- Tmsb4x (thymosin, beta 4, X chromosome)
- Vegfa (vascular endothelial growth factor A)
- Ythdf2 (YTH N6-methyladenosine RNA binding protein 2)
- Zbtb1 (zinc finger and BTB domain containing 1)
- Znhit1 (zinc finger, HIT domain containing 1)

Set: GOBP_REGULATION_OF_HEMATOPOIETIC_PROGENITOR_CELL_DIFFERENTIATION
regulation of hematopoietic progenitor cell differentiation
Exact source: GO:1901532
